Organism: Homo sapiens
Source: GeneSigDB
Tissue: Liver
Study organism: Human
Platform: Custom cDNA Array
Source paper: PMID 18820673, Table31

Genes (54):
- AHCYL1 (adenosylhomocysteinase like 1)
- ARL4A (ARF like GTPase 4A)
- ARL4D (ARF like GTPase 4D)
- ARMCX3 (armadillo repeat containing X-linked 3)
- ATAD2 (ATPase family AAA domain containing 2)
- BDH2 (3-hydroxybutyrate dehydrogenase 2)
- CDCA7 (cell division cycle associated 7)
- CDK7 (cyclin dependent kinase 7)
- CHD9 (chromodomain helicase DNA binding protein 9)
- CKS2 (CDC28 protein kinase regulatory subunit 2)
- CPE (carboxypeptidase E)
- CPNE1 (copine 1)
- CYP3A5 (cytochrome P450 family 3 subfamily A member 5)
- DDR1 (discoidin domain receptor tyrosine kinase 1)
- EIF4A1 (eukaryotic translation initiation factor 4A1)
- ETNPPL (ethanolamine-phosphate phospho-lyase)
- FNBP1 (formin binding protein 1)
- GALE (UDP-galactose-4-epimerase)
- GHR (growth hormone receptor)
- GSTK1 (glutathione S-transferase kappa 1)
- HIPK2 (homeodomain interacting protein kinase 2)
- IL1RN (interleukin 1 receptor antagonist)
- KPNA2 (karyopherin subunit alpha 2)
- MCM3 (minichromosome maintenance complex component 3)
- MCM6 (minichromosome maintenance complex component 6)
- MDFIC (MyoD family inhibitor domain containing)
- MICOS10 (mitochondrial contact site and cristae organizing system subunit 10)
- MT1E (metallothionein 1E)
- MT1F (metallothionein 1F)
- MT1M (metallothionein 1M)
- MT2A (metallothionein 2A)
- NANS (N-acetylneuraminate synthase)
- NAP1L1 (nucleosome assembly protein 1 like 1)
- OSTM1 (osteoclastogenesis associated transmembrane protein 1)
- PON1 (paraoxonase 1)
- RBPMS (RNA binding protein, mRNA processing factor)
- RCL1 (RNA terminal phosphate cyclase like 1)
- RFC4 (replication factor C subunit 4)
- RIDA (reactive intermediate imine deaminase A)
- RPL29 (ribosomal protein L29)
- RPS14 (ribosomal protein S14)
- RPS5 (ribosomal protein S5)
- RPS7 (ribosomal protein S7)
- RPSA (ribosomal protein SA)
- SLC23A2 (solute carrier family 23 member 2)
- SLC27A2 (solute carrier family 27 member 2)
- SMARCA4 (SWI/SNF related BAF chromatin remodeling complex subunit ATPase 4)
- SORBS2 (sorbin and SH3 domain containing 2)
- SORL1 (sortilin related receptor 1)
- SPINT2 (serine peptidase inhibitor, Kunitz type 2)
- STAM2 (signal transducing adaptor molecule 2)
- TOP2A (DNA topoisomerase II alpha)
- VDAC2 (voltage dependent anion channel 2)
- WDR91 (WD repeat domain 91)

Signature: Liver_Skawran08_62genes
Table 3. SAM in regard to histological grading and in regard to loss of 13q; Upregulated genes are mainly involved in cell-cycle control and proliferation  in particular six genes (TOP2A  BIC  RFC4  RBPMS  RPSA  and CPNE1) found upregulated for both parameters
